# lens vesicle equatorial epithelium

Organism: Mus musculus
Source: Alliance of Genome Resources curated wild-type expression
Aspect: anatomical structure

Genes expressed here (6):
- Smad9 (SMAD family member 9): (TS20, immunohistochemistry) PMID:12117821
- Smad5 (SMAD family member 5): (TS20, immunohistochemistry) PMID:12117821
- Cdkn1c (cyclin dependent kinase inhibitor 1C): (TS20, RNA in situ) PMID:15888726
- Cradd (CASP2 and RIPK1 domain containing adaptor with death domain): (TS20, knock-in reporter) PMID:15865046
- Smad1 (SMAD family member 1): (TS20, immunohistochemistry) PMID:12117821
- Bmpr2 (bone morphogenetic protein receptor type 2): (TS19, immunohistochemistry) PMID:12117821

Identifier: EMAPA:17305
Parent terms: part of lens vesicle epithelium
